Organism: Homo sapiens
Source: miEAA, NPInter mature

microRNAs (14):
hsa-miR-222-3p hsa-miR-449a hsa-miR-34c-3p hsa-miR-483-3p hsa-miR-221-3p hsa-miR-135a-5p hsa-miR-625-3p hsa-miR-135b-3p hsa-miR-4260 hsa-miR-449b-3p hsa-miR-34a-3p hsa-miR-518c-3p hsa-miR-615-3p hsa-miR-188-3p

microRNA set: PVRL1
